Set: PMC9528698-NIHMS1835045-supplement-Supp Table 45 16.Xlsx-Control TTN-Gene TTN
Species: Homo sapiens
Database: Enrichr library Rummagene kinases
Study: PMC9528698
Set type: gene sets mined from supplementary tables of open-access papers
Resource: https://rummagene.com/

Genes (87):
CYTH4, KIFC3, NEURL2, THBS1, RGS2, TIMP1, TYMP, RNF149, SLC38A12, PGAP1, MXD1, ACTB, FTH1, SLC9A9, VCAN, PLAUR, MB21D2, SDS, LMNA, RUBCNL, ADAM28, JUNB, DPP6, CD14, CREM,
ABL2, IL7, FTL, ICAM1, NR4A1, TFRC, NIBAN2, FCER1G, NR4A3, SLC16A10, PROS1, CR1, CHST15, CLEC4G, SIPA1L1, FCGBP, ENPP2, SLC2A14, PPARD, MBP, EMP1, SLC2A3, CCL2, CD44, FOSL2,
NAMPT, SLC8B1, ADGRE2, S100A8, CR1L, MARCO, MMP19, FGF13, PLTP, RNASE10, CTSV, NR4A2, STAT4, EPAS1, NRP2, FSIP1, SOCS3, OSM, HS3ST2, NFAM1, EEPD1, SAMSN1, CTSL, LITAF, PLAU,
YES1, HAVCR2, ATP1B3, APOD, TMSB4X, EXT1, ADGRE5, FAM20A, TGFBI, ZFP36, DOCK10, HMOX1
